negative regulation of nitric-oxide synthase activity
Homo sapiens, Harmonizome dataset GO Biological Process Annotations 2015

Any process that stops or reduces the activity of the enzyme nitric-oxide synthase. (Gene Ontology, GO_0051001)

Link: http://amigo.geneontology.org/amigo/term/GO:0051001
Set type: biological process

Genes (7):
CAV1, GLA, CAV3, ATP2B4, CNR2, CNR1, NOSIP
